hsa-miR-513b-5p
Homo sapiens, DIANA-TarBase v9

Targets supported by Luciferase Reporter Assay (1):
DR1

Targets supported by PAR-CLIP (47):
- EIF3M (eukaryotic translation initiation factor 3 subunit M)
- PRR12 (proline rich 12)
- WDR26 (WD repeat domain 26)
- DISP2 (dispatched RND transporter family member 2)
- MED13L (mediator complex subunit 13L)
- HYCC2 (hyccin PI4KA lipid kinase complex subunit 2)
- ZNF217 (zinc finger protein 217)
- RAD54B (RAD54 homolog B)
- PI4KB (phosphatidylinositol 4-kinase beta)
- RASSF8 (Ras association domain family member 8)
- MECP2 (methyl-CpG binding protein 2)
- SNRK (SNF related kinase)
- ABCC3 (ATP binding cassette subfamily C member 3)
- LRCH3 (leucine rich repeats and calponin homology domain containing 3)
- STRN3 (striatin 3)
- PPP1CC (protein phosphatase 1 catalytic subunit gamma)
- RYBP (RING1 and YY1 binding protein)
- MEX3C (mex-3 RNA binding family member C)
- RPRD1A (regulation of nuclear pre-mRNA domain containing 1A)
- ACVR2A (activin A receptor type 2A)
- CEP290 (centrosomal protein 290)
- CCDC117 (coiled-coil domain containing 117)
- SF3B3 (splicing factor 3b subunit 3)
- SMG7 (SMG7 nonsense mediated mRNA decay factor)
- REPS1 (RALBP1 associated Eps domain containing 1)
- ERLIN2 (ER lipid raft associated 2)
- CDH8 (cadherin 8)
- MCM3 (minichromosome maintenance complex component 3)
- MFAP1 (microfibril associated protein 1)
- DDB1 (damage specific DNA binding protein 1)
- SLC25A36 (solute carrier family 25 member 36)
- EHF (ETS homologous factor)
- DNAJC30 (DnaJ heat shock protein family (Hsp40) member C30)
- RCHY1 (ring finger and CHY zinc finger domain containing 1)
- SMIM13 (small integral membrane protein 13)
- TNRC6C (trinucleotide repeat containing adaptor 6C)
- DECR1 (2,4-dienoyl-CoA reductase 1)
- FASTKD1 (FASTK mitochondrial RNA regulator 1)
- TLE3 (TLE family member 3, transcriptional corepressor)
- BCCIP (BRCA2 and CDKN1A interacting protein)
- SAMTOR (S-adenosylmethionine sensor upstream of mTORC1)
- ZFP36L2 (ZFP36 like 2 zinc finger CCCH-type)
- UBR2 (ubiquitin protein ligase E3 component n-recognin 2)
- CUX1 (cut like homeobox 1)
- HOXA5 (homeobox A5)
- C1QBP (complement C1q binding protein)
- TBL1XR1 (TBL1X/Y related 1)
